ZNF37A (zinc finger protein 37A)
Homo sapiens, ChEA3 tissue library, liver

Content: genes co-expressed with the factor in samples of this tissue

Co-expressed genes (300):
ZNF37BP, ADAM32, TIGD1, DDHD1, ZNF471, ZNF562, INTU, CYP46A1, POU5F2, CFAP69, EFHC1, FBXO15, CCDC169, CCDC122, RP11-484L7.2, CYB5R5, TBC1D32, CCDC144A, GADL1, DYNAP, LHFPL5, RP11-453N18.1, CCDC144BP, APOL4, TTC34,
FCRL5, BOD1L1, STK33, ZNF280D, RP11-749H20.3, CAPS2, CHP2, CLN5, UNC80, SHPRH, LCLAT1, OLA1P3, HELB, AL023806.1, AP002962.1, ZC3H11D, MTRFR, GLB1L3, FGF13, PUS7L, ADGB, ERVW-1, CYB5R4, FAM228B, NOPCHAP1,
CCDC125, KCNV1, NPAP1, CTD-2554C21.2, BRD10, USP8, CCDC30, EPPIN, ANKRD26, ZSCAN30, KIAA0825, ZNF519, TMC2, RP11-203I2.2, TEX35, TAS2R30, AC008072.1, IGFL4, RP11-157K17.5, LDHAL6CP, RPL7L1P10, ZNF480, LINC02898, ANKHD1, FRK,
ZNF407, ATXN3, TMEM182, GGNBP1, CCDC91, SHC4, OMG, CHRM5, REV3L, IQCF3, TAS2R18P, RAB11FIP1P1, RP1-76C18.1, WDR7, RGR, PGBD2, VPS13C, XRCC2, BMP2KL, RP11-420A21.1, ADAMTSL3, LRRTM2, GALR1, PFN1P2, ZNF736,
SREK1, TNRC6B, PHC3, PCM1, RPS4XP5, REDIC1, AC004076.7, AGO3, KCNJ6, ZNF233, B4GALNT2, HTN1, CLASP2, DELEC1, VPS13B, RP5-1063M23.3, ASH1L, RGMA, SZT2, ANKAR, UPF2, KIAA1328, MYCBP2, RP11-216N14.7, MLLT10,
POTEC, XRN1, GOLGB1, TACR2, RICTOR, SYCP1, MMS22L, EFCAB3, TMEM236, NF1, ARL17A, ZBTB37, TAS2R15P, SCAF11, TSPAN19, SPEF2, CDC42BPA, ZNF33A, RP11-386I23.1, SUCLG2P4, ZNF493, EBLN2, POU2F1, NIPBL, CSPG4P12,
RP11-677N16.1, ATRX, RP11-646I6.3, RP11-455G16.1, BDP1, N4BP2L2, SULT1C5P, ZNF621, RAPGEF6, ALPK1, MPV17L, RPS3P2, SETD2, RP11-288K12.1, AL596220.1, SHOC1, USF3, LRRC74B, ZNF670-ZNF695, ARID2, SPATA6L, TRIM33, KRIT1, FCF1P5, AC079807.3,
KNOP1P2, ATP6V1G1P4, RP11-536C10.3, PPP5D1P, SLTM, PSMD10P1, PEAK1, CCDC66, USP49, RP11-635N19.2, KMT2C, RP11-571F15.2, AKAP9, RP11-9J18.1, SLC14A2, RPAP2, TET2, CHD1, RP11-74M13.4, PHF3, RSF1, NCOR1, NOS1, PPP1R12B, MLANA,
FRYL, RP11-64D22.1, FNIP1, KANSL1L, RP11-311B14.1, ZNF429, AC003989.4, TAF1, BPTF, RC3H1, AFG2A, ICE2, RAD50, SFT2D2, CCDC171, PURA, FER, PATE4, ACOT11, RP11-737O24.3, ANKRD12, ATP5F1AP10, NTRK3, CHMP1B2P, GCC2,
ATXN7, MDN1, KATNAL2, TAC4, RP11-169L17.3, AC019070.1, ARID4B, KMT2A, ATP9B, CHD9, TTC7B, GABPB2, ANKRD36, RAB5CP1, MON2, MCF2L2, ITSN2, HLA-DQA1, BIRC6, NFX1, MED13, CNTLN, KIR3DX1, CATSPER2, ARHGEF12,
MDM4, TPRXL, RLIMP1, LRCH3, SMG1P4, DDX18P5, HNRNPA1P68, MBD5, RP11-188C12.2, CWF19L2, RAD51D, RP11-274B21.1, AC069063.1, PRDM7, EFCAB5, RP11-1023L17.1, DDX3P1, ATXN2, NOTCH2NLA, MIPOL1, NBPF19, SPATA31G1, ABI2, RP11-15J10.8, ATAD2B,
MAB21L3, ST8SIA5, ZFC3H1, SLC7A14, KMT2E, USP37, AC004980.9, RNF169, ALG10B, ARGFXP2, NHLRC2, PDZD9, DDX18, RP11-162G10.1, MTCYBP14, ATM, ZKSCAN8, GSTO2, PAXIP1, MTCO3P19, RP1-37M3.8, AC092881.1, SF3A3P1, RP4-814D15.1, C2orf81
